Organism: Xenopus tropicalis
Source: Alliance of Genome Resources disease annotations
Evidence codes: IEA electronic annotation

Associated genes (1):
- ap2m1 (adaptor related protein complex 2 subunit mu 1): implicated via orthology, IEA based on AP2M1 (Hsa)

Disease: autosomal dominant intellectual developmental disorder 60 with seizures
An autosomal dominant intellectual developmental disorder characterized by global developmental delay apparent in infancy, followed by onset of seizures in the first years of life that has material basis in heterozygous mutation in the AP2M1 gene on chromosome 3q27.
Identifier: DOID:0061050
Synonyms: autosomal dominant intellectual developmental disorder 60; autosomal dominant mental retardation 60; autosomal dominant mental retardation 60 with seizures; intellectual developmental disorder 60 with seizures; MRD60
Parent terms: is a autosomal dominant intellectual developmental disorder; is a epilepsy
